Organism: Canis lupus familiaris
Source: Gene Ontology annotations
Aspect: biological process
Evidence codes: IEA electronic annotation

Genes annotated directly (1):
- DHDDS (dehydrodolichyl diphosphate synthase subunit): involved in, IEA

GO term: polyprenol biosynthetic process
The chemical reactions and pathways resulting in the formation of polyprenols, prenols with more than 4 isoprenoid residues, which may be all-trans, or a mixture of cis and trans.
Identifier: GO:0016094
Synonyms: polyprenol anabolism; polyprenol biosynthesis; polyprenol formation; polyprenol synthesis
Parent terms: is a isoprenoid biosynthetic process; is a polyprenol metabolic process; is a alcohol biosynthetic process
